Solenopsis saevissima: curated Gene Ontology annotations
Source: UniProt-GOA
Evidence codes: ISS sequence or structural similarity

extracellular region (cellular component, GO:0005576)
- Gp-9 (Pheromone-binding protein Gp-9): located in, ISS

social behavior (biological process, GO:0035176)
- Gp-9: involved in, ISS
